Organism: Homo sapiens
Source: Harmonizome dataset Reactome Pathways 2024
Set type: pathway
Association: protein-pathway associations from curated pathways
Measurement: association by literature curation

Genes (15):
- ABL2 (ABL proto-oncogene 2, non-receptor tyrosine kinase)
- CBL (Cbl proto-oncogene)
- CSK (C-terminal Src kinase)
- FLT3 (fms related receptor tyrosine kinase 3)
- FLT3LG (fms related receptor tyrosine kinase 3 ligand)
- PTPRJ (protein tyrosine phosphatase receptor type J)
- RPS27A (ribosomal protein S27a)
- SH2B3 (SH2B adaptor protein 3)
- SLA (Src like adaptor)
- SLA2 (Src like adaptor 2)
- SOCS2 (suppressor of cytokine signaling 2)
- SOCS6 (suppressor of cytokine signaling 6)
- UBA52 (ubiquitin A-52 residue ribosomal protein fusion product 1)
- UBB (ubiquitin B)
- UBC (ubiquitin C)

Gene set: Negative regulation of FLT3
Link: https://reactome.org/PathwayBrowser/#/R-HSA-9706369
